Organism: Homo sapiens
Source: Probes & Drugs

Targets (11):
- HIF1A (hypoxia inducible factor 1 subunit alpha): biochemical pActivity 7.5
- NFKB1 (nuclear factor kappa B subunit 1): biochemical pActivity 7.55
- LMNA (lamin A/C): biochemical pActivity 7.65
- HSD17B10 (hydroxysteroid 17-beta dehydrogenase 10): biochemical pActivity 4.6
- NR3C1 (nuclear receptor subfamily 3 group C member 1): agonist; biochemical pActivity 7.7; cellular pActivity 7.41; drug target
- TGR: biochemical pActivity 4.3
- CYP2J2 (cytochrome P450 family 2 subfamily J member 2): biochemical pActivity 5.02
- PGR (progesterone receptor): biochemical pActivity 4.71
- BLM (BLM RecQ like helicase): biochemical pActivity 8.35
- CYP3A4 (cytochrome P450 family 3 subfamily A member 4): biochemical pActivity 4.5
- PMP22 (peripheral myelin protein 22): biochemical pActivity 4.12

Compound: TRIAMCINOLONE
